protein-arginine deiminase activity
Homo sapiens, Gene Ontology annotations

Catalysis of the reaction: H2O + L-arginyl-[protein] = L-citrullyl-[protein] + NH4+, resulting in citrullination of the target protein. This reaction is calcium-dependent.

Identifier: GO:0004668
Parent terms: is a hydrolase activity, acting on carbon-nitrogen (but not peptide) bonds, in linear amidines
Child terms with annotated genes: histone arginine deiminase activity (2)
Aspect: molecular function
Evidence codes: EXP inferred from experiment; IBA biological aspect of ancestor; IDA direct assay; IEA electronic annotation; IMP mutant phenotype; TAS traceable author statement

Genes annotated directly (4):
- PADI4 (peptidyl arginine deiminase 4): enables, TAS PMID:10488123; IMP PMID:15247907; EXP PMID:16567635; EXP PMID:21245532; 3 more
- PADI1 (peptidyl arginine deiminase 1): enables, EXP PMID:12416996; IDA PMID:27393304; EXP PMID:30044909; IEA; 1 more
- PADI2 (peptidyl arginine deiminase 2): enables, IDA PMID:12392711; IDA (has input FGA; has input FGB; has input FLG) PMID:15629448; IDA (has input CXCL10) PMID:18645041; IDA PMID:25621824; 2 more
- PADI3 (peptidyl arginine deiminase 3): enables, TAS PMID:10092850; IMP PMID:27866708; IEA; IBA

Shown not to apply (1):
- PADI6 (peptidyl arginine deiminase 6): contributes to, IDA PMID:38656308; IDA PMID:39286527 | enables, IBA
